Organism: Homo sapiens
Source: Harmonizome dataset CTD Gene-Chemical Interactions
Set type: chemical
Association: gene-chemical associations by manual literature curation
Measurement: association by literature curation

Genes (11):
ABCA1, ESR1, ESR2, HSDL2, NR1H2, NR1H3, NR5A1, SREBF1, STAR, STAT1, TNF

Gene list: 22-hydroxycholesterol
Link: http://ctdbase.org/detail.go?type=chem&acc=C003585
